LYL1 (LYL1 basic helix-loop-helix family member)
Homo sapiens, DoRothEA

Confidence scale: A (highest, curated) to E (lowest, predicted from motifs or co-expression)

Confidence C, positive mode of regulation (84):
- CMTM7 (CKLF like MARVEL transmembrane domain containing 7)
- LAPTM5 (lysosomal protein transmembrane 5)
- IKZF1 (IKAROS family zinc finger 1)
- NSMCE1 (NSE1 component of SMC5/6 complex)
- PLEC (plectin)
- ST6GAL1 (ST6 beta-galactoside alpha-2,6-sialyltransferase 1)
- KCNN4 (potassium calcium-activated channel subfamily N member 4)
- CLIP2 (CAP-Gly domain containing linker protein 2)
- MAD1L1 (mitotic arrest deficient 1 like 1)
- IQGAP2 (IQ motif containing GTPase activating protein 2)
- CYBB (cytochrome b-245 beta chain)
- ITGB2 (integrin subunit beta 2)
- KCTD12 (potassium channel tetramerization domain containing 12)
- SH3BGRL3 (SH3 domain binding glutamate rich protein like 3)
- PLXNA2 (plexin A2)
- CCND3 (cyclin D3)
- VSIR (V-set immunoregulatory receptor)
- INPP5D (inositol polyphosphate-5-phosphatase D)
- HDAC4 (histone deacetylase 4)
- CMKLR1 (chemerin chemokine-like receptor 1)
- FMNL3 (formin like 3)
- STK10 (serine/threonine kinase 10)
- SH2B3 (SH2B adaptor protein 3)
- GRK2 (G protein-coupled receptor kinase 2)
- GNG2 (G protein subunit gamma 2)
- PRR5L (proline rich 5 like)
- DUS2 (dihydrouridine synthase 2)
- PLEKHO1 (pleckstrin homology domain containing O1)
- FAR2 (fatty acyl-CoA reductase 2)
- PPP1R9B (protein phosphatase 1 regulatory subunit 9B)
- VAV1 (vav guanine nucleotide exchange factor 1)
- TAL1 (TAL bHLH transcription factor 1, erythroid differentiation factor)
- CSF1R (colony stimulating factor 1 receptor)
- HHEX (hematopoietically expressed homeobox)
- GYPC (glycophorin C (Gerbich blood group))
- CHST12 (carbohydrate sulfotransferase 12)
- BIN1 (bridging integrator 1)
- CUEDC1 (CUE domain containing 1)
- VPS13D (vacuolar protein sorting 13 homolog D)
- RAB37 (RAB37, member RAS oncogene family)
- CACNA1C (calcium voltage-gated channel subunit alpha1 C)
- DYSF (dysferlin)
- STXBP5 (syntaxin binding protein 5)
- PLCG2 (phospholipase C gamma 2)
- CACNA2D4 (calcium voltage-gated channel auxiliary subunit alpha2delta 4)
- PTK2B (protein tyrosine kinase 2 beta)
- SH3KBP1 (SH3 domain containing kinase binding protein 1)
- CYTH4 (cytohesin 4)
- TMC6 (transmembrane channel like 6)
- CD53 (CD53 molecule)
- DGKZ (diacylglycerol kinase zeta)
- RAC2 (Rac family small GTPase 2)
- HPCAL1 (hippocalcin like 1)
- CCM2 (CCM2 scaffold protein)
- ERG (ETS transcription factor ERG)
- LMO2 (LIM domain only 2)
- CSK (C-terminal Src kinase)
- ARHGEF2 (Rho/Rac guanine nucleotide exchange factor 2)
- HIVEP3 (HIVEP zinc finger 3)
- HLX (H2.0 like homeobox)
- STAB1 (stabilin 1)
- ELMO1 (engulfment and cell motility 1)
- PCED1B (PC-esterase domain containing 1B)
- ST3GAL2 (ST3 beta-galactoside alpha-2,3-sialyltransferase 2)
- EGFL7 (EGF like domain multiple 7)
- PRAM1 (PML-RARA regulated adaptor molecule 1)
- PIK3CG (phosphatidylinositol-4,5-bisphosphate 3-kinase catalytic subunit gamma)
- ARHGAP25 (Rho GTPase activating protein 25)
- ARL5C (ARF like GTPase 5C)
- ARHGAP22 (Rho GTPase activating protein 22)
- RIN3 (Ras and Rab interactor 3)
- CCDC88C (coiled-coil and HOOK domain protein 88C)
- PLD3 (phospholipase D family member 3)
- UNC13D (unc-13 homolog D)
- SIPA1 (signal-induced proliferation-associated 1)
- FAM78A (family with sequence similarity 78 member A)
- CBFA2T3 (CBFA2/RUNX1 partner transcriptional co-repressor 3)
- PRR5 (proline rich 5)
- KCNAB2 (potassium voltage-gated channel subfamily A regulatory beta subunit 2)
- TNFAIP8 (TNF alpha induced protein 8)
- TRPM2 (transient receptor potential cation channel subfamily M member 2)
- PREX1 (phosphatidylinositol-3,4,5-trisphosphate dependent Rac exchange factor 1)
- SASH3 (SAM and SH3 domain containing 3)
- CD34 (CD34 molecule)
